# LCOR

Organism: Homo sapiens
Source: Enrichr library BioPlex 2017
Set type: proteins that physically interact with the named protein or belong to its complex
Resource: http://bioplex.hms.harvard.edu/

Genes (12):
ASB3, CTBP1, CTBP2, KLHDC3, LRP1, LRPAP1, MAPK14, POGZ, SUZ12, USP7, ZNF516, ZYG11B
